Transcription factor: SSRP1 (structure specific recognition protein 1) (part 1 of 4)
Species: Homo sapiens
Database: TFLink, small- and large-scale evidence

Targets (11994):
SLC38A2, STRAP, THAP8, NFKB2, AKAP8L, NQO2, PKN3, CFAP74, SMIM14, PSMC5, POLR2B, ZC3H12C, TMEM127, TMEM63B, MOB4, TMED9, SH2D2A, GDI2, VPS9D1, CHDH, DHRS3, TRNP1, MRPL48, PRDM4, NCKAP1,
EEF2KMT, ARGLU1, TMPRSS12, TIPE2, CATSPERB, TARDBP, DLX4, TK2, TRIM21, L2HGDH, NEO1, LRP8, PLEKHB2, POTEF, UBE2H, TPM1, EPB41L5, CHKB, U2AF1L4, DKC1, WDR38, FAM120A, H3-3A, CAPRIN1, SIPA1L3,
MOV10L1, RGL2, RPL31, SLC35A2, DENND10, BICRAL, GLA, TEX9, VGLL3, METTL17, NKIRAS2, SAXO1, HTR1D, GPBAR1, TTK, WDR44, C17orf75, B4GALNT4, TUBB2B, IL17RD, LIN28B, PPM1E, JPT1, GOLGA7B, NUAK1,
RAPGEF5, TIAM2, CHN2, SLC25A35, DYRK3, DNM1L, VCP, UBE2E3, TAS2R31, LARP4B, MT-ND3, GTPBP1, ZNF365, PHACTR2, ANKUB1, FTO, MFSD12, TRAPPC2, JADE2, RAB7A, FAM193B, UGT1A10, SLC4A10, CYTH2, DPY30,
PXMP4, BCS1L, ZNF641, RUSF1, TRIB2, MOB3A, PPIA, BMAL2, PGAM5, MEF2B, DCP2, DNAH2, NAIF1, PURG, BMP2K, AARSD1, DNAJC11, MRPL32, ZFYVE9, ALDOC, SUPT6H, OGG1, INPP5A, TCF12, GTF2IRD2B,
TTC33, HPCA, INSYN2B, CCDC85B, FBXL16, CCND3, CCZ1B, CPLX1, WASL, DKK4, PDPK1, TECR, ABCA3, MED24, HOXC9, MCF2L, MON2, PFN4, KIAA1586, STX3, SLC2A4, SH3BP5L, TJP2, YIPF1, MIR1915HG,
SH2D6, CCT2, OSBP, CCDC122, HHIPL2, CISH, KIAA0586, TRIM71, RIPK4, TRDMT1, RIPOR3, DNMBP, ZNF615, STMN1, FBXO15, WDR43, HDAC3, CDK16, MAEA, ARL2BP, NUP98, PMF1, TPST1, SGPL1, NAV3,
ECH1, WDR82, C8orf44, CEP89, VWA3B, SLC9C1, CCZ1, MPRIP, USP6NL, FLYWCH2, MTX2, CLEC18B, TMED2, MRPL28, ABCD3, HIVEP1, RIOK2, SERPINB2, HOXC10, SLC35B4, FAM43A, MAP3K7CL, SLC9A5, LDHB, TRIM25,
NKPD1, TRAV1-1, FTSJ1, GMNC, ACTA2, PIF1, TRIM24, BST1, NANP, VPS13A, C3orf38, MS4A5, ZNF576, MIMS2, PLPP4, EIF2B1, GPR156, PCSK1, ITM2C, DERL1, TMED10, ZNF366, ADAM8, MED19, SPRY4,
RPS20, NDUFS6, KLHL10, GRN, KPTN, SEMA6A, DBF4B, GPCPD1, RBM17, DCAF7, APOC1, MBD4, CBARP, ST7L, COX14, NDUFA6, PADI4, EIF2B3, CEP295, SERPINF1, YTHDC2, EXOC3L4, AGPAT5, NAA20, IQCB1,
NEDD4, IARS1, CAMK2N2, BTRC, GCLM, NAPG, TANGO6, TCHP, ZNF146, PAK1, ZNF213, ESRRG, EHBP1, UHRF1, CENPBD1P, PDGFC, INSC, CPLANE2, MT-ND4L, IPO8, RABEPK, GCHFR, VKORC1L1, NUDT4, ELAC2,
GNA13, NEK4, TMEM259, DDHD2, RNF4, NDUFB11, SLC6A20, PSTPIP1, MTNR1B, PROKR1, CA9, CREBL2, KDM4C, KCNE4, SPRYD3, EXOC7, RRP7A, FYCO1, SERAC1, RPL23A, RPAP3, AKT2, CYGB, FKRP, NRGN,
C21orf58, IFTAP, SLC3A2, C5orf52, ST13, PGK1, GDA, HMGB3, MRPL52, MMS19, DUSP1, NANS, PGBD1, FGF22, DCAF1, PEX11B, ZBTB10, REXO5, XRCC1, ICA1L, ENKUR, PRAF2, CS, ZNF594, SMARCA2,
TOR1B, RPAIN, VCAN, AFG2B, PSD4, ATG4B, CBLB, TIPIN, NACC1, METTL14, MARF1, ANTXR1, OSER1, TMEM248, TSEN2, DPH7, NDUFV2, ARHGAP45, TM4SF4, ILRUN, SCN2A, DNAH14, AKIRIN1, TELO2, PTEN,
ARHGAP24, CSTF1, GADD45B, SSTR5, ABHD3, MRPS12, FARP2, NDST2, HES1, FXR1, CENPA, DECR1, GRK4, PRMT7, TBC1D2, DIS3, CALM2, ZNF691, CDK4, FAHD2A, ALKBH6, TNFRSF21, TCFL5, ZNF623, NAA40,
MYO6, UNC13D, RBM39, ATP5F1D, BLOC1S6, LRRC52, B3GALNT2, GPLD1, OR4N2, SEC13, NTHL1, MOSMO, SP5, SPICE1, L3MBTL3, CPOX, CMIP, GPR146, KDM1A, AK7, ZNF416, CLMB, HLA-DMA, LMLN, TMEM253,
OARD1, PRKACA, C11orf40, MYG1, MEGF8, NRSN2, CCP110, CARMIL2, METTL21C, RNF216, ABCA7, EIF4B, ZNF35, APC2, TMEM44, RPS15A, PDPR, HPF1, GMNN, GFUS, C3orf49, RELL2, SLC39A7, TPRA1, TFAP4,
SCN8A, IGKV1D-43, DYNLT2B, ACAD11, MAPKAPK5, PCGF5, DDX27, ACVR2B, PKHD1, ARPC5L, CNTN4, KRABD1, COPS8, AMH, PIEZO1, CEP290, NME9, YWHAQ, HYPK, YIPF5, BPNT2, SAYSD1, ARL9, GTPBP3, ZEB1,
ARHGAP21, IQCH, NSD3, STK24, YWHAZ, PYDC2, PRDM1, SPTLC3, NIN, FJX1, SIRT5, HGH1, PRR13, HNRNPDL, PDLIM1, ABCF2, C1QTNF6, PDE4D, ZNF837, SHC4, THOC7, VSIG10, MYO5A, ORAI2, TUBGCP5,
TOP1MT, ENG, MMP10, PGA3, RAB7B, IQUB, ISYNA1, ATP5MC1, DGKA, POTEH, ITGB3, DLGAP4, MSLNL, XYLB, BCCIP, YY1, KPNA5, ARPC2, MRPS18C, RPS14, MEIG1, COPS9, GUCD1, MMP24OS, MRPL49,
TICAM2, GTF3C4, NCAPH2, SLC14A1, CLPTM1L, CCL20, ZNF785, PPA1, CFHR5, HTRA1, DDX42, ARIH2OS, CTTNBP2NL, C8orf74, CCNH, KANSL1, MED13L, ZNF764, IL4R, SECISBP2L, TRMT5, RPS19BP1, PRXL2C, DHRS2, RAB4A,
ODAD3, CSNK1G3, NR2F2, CABLES1, ABHD17A, NICN1, SOCS2, DNAI7, TXNDC17, PARD6A, PHF1, ILKAP, PIAS2, BPGM, MAN1B1, EXOC3L1, ATXN2L, ASB3, ARHGAP22, USP21, SLC49A4, CYP4F8, S1PR2, ETAA1, GALNT4,
SLC15A2, RALA, ITFG1, CEBPZ, CRTAP, UNC119, HOXD1, PXYLP1, BCL7B, ZKSCAN7, EEF1AKMT3, DUSP14, CARD8, KRABD2, TMEM167A, GLCE, MCRIP2, RABL6, VPS35, GSDMA, RGS13, AUP1, SNX1, MMP3, SLC19A2,
NELFB, FTCDNL1, ANXA2R, TRIP4, SLC25A16, KLHL3, CTNS, TRIM33, ACAT1, TTC4, MRPL19, ZER1, PPP1R18, MCM6, UTP3, OR14A16, TBKBP1, CDK7, CDC42BPB, TYRO3, AXIN2, PKD1, TERF1, BRF2, CDV3,
PRKCG, POLE, AP4S1, ADCY6, USP40, CRELD2, SLCO3A1, EFHD1, MED15, MRPL24, ADAD1, CCR5, CENPV, NSUN2, SYPL1, NONO, RASGRP2, PRKCZ, NREP, ZNF280B, FGFR2, ZNF397, ENO2, NPC1, C19orf81,
SLC12A9, EME2, BRME1, RPP14, IL5RA, SOS2, ZC3H11A, LPCAT4, AGAP6, CWC22, NT5C2, AIRIM, RC3H1, GNAO1, DENR, MARCHF7, NUDT8, CCS, FAM153A, PRELID2, DTX3L, PPP5D1P, RAB5B, FLNC, ULK1,
NAB2, RECQL4, SPEN, C1orf53, COASY, ADCY9, H2BC26, TMEM256, ZNF629, CHST2, RPL29, FANK1, BCAP29, ZMAT3, FLRT3, TEK, HNRNPUL2-BSCL2, PEX3, ARMC2, PPP1R11, CCDC138, PHF23, ZNF688, NR0B2, DIABLO,
UTP25, RIDA, CDK5RAP1, ELAPOR2, KLHL42, PKD2, RAB30, MYL1, POMP, PPFIA3, LRAT, PRPS2, HSPBP1, SYNC, ZBED5, LPCAT2, SRRM5, CDK5RAP3, DHX36, TRABD2A, BBS2, CRTC1, SLC44A1, ARL14EPL, ABI2,
IARS2, FBXO11, TRIM36, DPYD, PDE1B, PINLYP, ZNRF2, ZC3H11D, KIF1B, SMARCAL1, CSF2RB, NUDT2, DRG2, CRCP, KRT10, DLG1, AHI1, RPS9, KLC4, GNB4, THYN1, NOS3, MED23, F13B, URB1,
CDK9, YWHAE, MR1, GIPC2, PELI1, SP1, LVRN, CREB1, RPLP1, RPS16, CLUL1, ZFYVE16, VAMP1, TTBK2, NDUFAF6, SCGN, PHYHIPL, ARL15, SCML1, CCNL2, PLPPR3, IZUMO3, PHKG2, RGPD2, LATS2,
ZNF584, ASB8, ZNF546, LTN1, UBA1, HIF3A, KDM3B, FNIP1, SYTL4, TMEM106A, CREM, LYN, HDAC2, KLF5, FAAP100, ANKRD49, JPT2, SENP3-EIF4A1, PTGS2, KBTBD2, DAD1, ADAMTS18, TGM5, IGLV2-33, INO80E,
CROCC, ERLEC1, CORIN, SCCPDH, RANBP3, RETREG3, SLC38A6, SIAH2, CBR4, LRTOMT, PRPF39, TTC31, SAMHD1, DSCC1, LRRC28, ZNF385D, GPR183, TAF7, ATAD1, RSRP1, ZNF384, ZBTB1, TNFRSF11A, TMX4, DNAI1,
HSD17B12, NBDY, CNGA4, SLC35E1, DPP4, RBBP4, EIF4EBP1, KIAA1671, SERTAD2, MTPAP, LYPLA2, NUP210L, ACD, TIMM10B, PIGL, ARPC1A, ZP3, PPP1R2, CNOT6, OPA1, TARBP1, OXNAD1, TMEM263, C1QTNF1, UTP6,
PIGZ, HAUS6, GFPT2, TCEAL1, PSMF1, TYSND1, NGRN, TRAF7, CD55, PODXL2, LIPC, SAA2-SAA4, NOB1, ITGB1BP1, MAP7D3, FCGR3A, SERPINF2, AASDHPPT, H2AC25, ANXA13, WDR47, SOCS5, CPEB4, ANXA11, DNAJC7,
UBOX5, TSSK3, NCBP1, TBP, DNAJC27, SLC6A8, PTPRF, BBLN, NT5C3B, BCAR1, ITGA4, WASHC2C, LONP1, SNX27, MIF4GD, ATP1A3, PTPN23, SRSF3, LSM14B, PCMTD1, LPXN, PARPBP, TREM1, RPS10, AKAP6,
EYA4, SNX33, CNKSR1, ALG1, ROPN1, ZRANB3, WDPCP, PIK3CD, MED22, OXSR1, MYH10, KTI12, FANCC, INF2, RPLP2, RAB2B, TMC8, SGMS1, IRX1, STX4, SELENOH, ASIC1, NUP85, CCDC71, RILPL2,
ZFAND4, THOC1, C8orf33, ING2, PRTG, PPP4C, SAGE1, VSNL1, ARMC1, NOG, FNBP1, MPST, TTYH3, CHAC1, FGD5, SMIM28, PHF5A, DUSP22, GRAMD1A, ZNF256, GSTCD, VKORC1, LYRM1, C1orf185, BTBD10,
GTSF1, RCBTB1, MRTO4, TMEM33, ALG3, TBCB, SSBP3, NOS1, DEFB131B, TYW2, TMEM9B, SLC9A6, ROBO4, DHX34, PSMD1, ANAPC16, GEN1, NLN, UBLCP1, BRSK1, LAG3, MAFG, TFDP3, CISD3, ULK4,
SLU7, CACHD1, MBNL2, AMPD1, TMX2, ISCA2, HECA, OR2L3, ZSWIM2, AIFM1, TEX264, RBIS, CD99, TTF2, FAT1, NOX5, COXFA4L2, FMNL2, KLHL21, TMC7, HSD3B7, CALM3, WDR41, PTDSS2, KIAA1755,
WDR70, GMDS, ARHGAP5, FNDC3B, PDGFA, ARHGEF10, CADPS2, LEPR, MED13, AOAH, RFC2, DMBX1, IKBIP, CENPC, MAP3K5, CCDC117, HECW2, ZNF432, REG1B, YAE1, NEURL2, RGS6, SCHIP1, USP45, SUGP1,
SLC39A13, EIF2S3, RPL41, TSSC4, TTN, RRP12, ITPRID1, TMEM59, IL1B, EEF2K, PIM3, SERPINB8, PPME1, COMMD1, KLRC1, TANK, WASF3, NARF, PIGV, RAB27A, CEP85, PRKAR1A, NDUFA13, PCID2, CATSPERE,
ARHGAP12, YTHDF2, SLC44A3, CYP1A1, ASMTL, ACTL6B, ZNF396, ZSCAN23, SAG, XPO1, TRIP13, NPAS1, SPNS2, CDC23, AOPEP, TCOF1, KATNIP, SCRN2, BLTP1, PLSCR2, THUMPD2, INPP5F, CHST12, FRS3, SGIP1,
MYADM, ING4, RPL10, PDZD8, ZNF782, NAA35, BCL2A1, METTL22, PHYH, ELP6, SACK1G, CTNND2, MTIF2, CDK19, CCDC28A-AS1, ZNF2, LRP5L, ZBTB3, PCDHA1, C2CD5, TMEM138, PLCG2, CSPP1, VPS11, ZNF425,
GCNT3, SPRED3, ARNT2, LMO3, KCNK1, NDUFA2, SPEF2, FANCB, TRMT10C, WDR5, CTNNBIP1, HTR5A, ENPP1, LDAH, COL10A1, TRIM26, TSLIG2, TOMM6, LY6E, FER, MIS12, OR51B2, ELOVL1, GTPBP6, ZBTB7A,
BMP4, CIAO2B, NFAT5, CTSD, GALNT12, NDUFA11, EXOSC9, RPS3, TCF24, CD226, AP3S1, DHRS7B, AP1G2, MAT2B, CBX3, AGL, OR14I1, LMNB1, FRA10AC1, RAB3IP, PLGRKT, LUC7L2, RAP1B, MSRB1, YWHAG,
VPS26C, SAFB, SLC26A2, RLN2, PPP1CC, ACAT2, LTB4R, ENO3, CCDC28B, STAT3, MXD4, PAFAH1B2, CXXC5, GCNT7, ITSN1, VLDLR, C3, BMP1, LRRN3, ACAA1, CCDC42, AQP5, ARSG, SNRPD3, THAP4,
VRK3, PKN2, VRTN, SLC39A5, MTSS2, ZNF800, MPND, ERBB3, WIZ, YAP1, ZNF37A, FBXO45, TTC9C, CRYBA1, LXN, DNASE1, PPIG, SEPTIN8, OTUD4, CHIC2, COL27A1, KRT25, SCD, PPP1R7, DMAC2L,
ZNF511-PRAP1, ASTN1, RBAK, CXCL6, OSR2, NEK9, AMBRA1, REG3G, RNASE11, PPM1H, EFNA5, RHOF, CTTN, BUB1, DAZAP1, GAS6, CTSW, DPCD, DENND6B, HECTD2, TRIM10, LFNG, COPRS, RAB11A, TIE1,
PPP1R13L, CCDC154, MAP3K14, ABITRAM, TM9SF3, RBBP5, TRAV27, TBC1D13, PCDHA8, WNK4, CSNK2B, SDC2, ORMDL3, ZNF839, MYH9, NUP43, SGO1, C1GALT1C1L, TRIM41, PPT2, PLA2G12B, PDE11A, ARMCX5, SPEG, ISLR2,
CDCA7, GUCY2C, IL20, EOMES, MDM4, FCSK, UBE2K, BBIP1, KIAA0319L, MYOM1, SPTBN4, RDH14, SPTSSB, VAMP2, GPR85, RWDD2A, SLC30A4, HSPA14, USP10, ARMC9, RTEL1, SLC25A37, PTGFR, MKS1, SAT1,
POLK, TRAJ5, URGCP, ACADSB, PWWP2A, TRPT1, PCNX2, TNKS, MCU, TRMT10A, TSLIG1, TTI2, PPHLN1, NAMPT, PIWIL4, TULP4, DGCR6L, MINAR2, H1-2, CASP4, ZMAT5, MAST2, DPAGT1, NCOR1, ZNF106,
ANKAR, RSAD2, RNF144B, TMCO2, CSF3, FGB, SLC25A15, NAA15, RPS24, MCIDAS, PSMA5, CDK11A, CEP128, ZNF567, CPT2, ATG16L1, MYBL2, HMSD, NR4A2, VPS33A, RAD21, OR51B4, CCDC194, SEPTIN4, RUNDC3A,
SUMO3, SLC39A14, OGDHL, GTPBP8, ZBTB38, OTUD7B, COQ10A, INTU, DPY19L3, ARL13B, CNPY3, DDIT3, PUM3, DOCK7, BEST1, LAMC1, RNF187, TAS2R1, WDR54, NCBP2, MT-ND4, TMEM105, TMBIM4, MAP3K3, VWA8,
UBAP2L, TGFB2, KIF20B, PTK2B, COPS5, NEMF, CXCL2, WDR25, KBTBD7, STXBP4, TMEM165, PLA2G2A, BLOC1S5-TXNDC5, PRPF18, ACSF3, FLT4, PTCD3, TTC32, FGFBP3, TRAF5, ZNF33A, COX6B1, PPP6C, NDFIP2, SPAG9,
B3GALT4, SLC16A9, PRELID3B, LIMD1, GSE1, GALNT3, SMARCC2, DHPS, ZNF431, ATP9B, DHX40, CEP68, TTC8, USP3, RAPGEF4, GNAI1, MT-ATP6, FAN1, ARHGAP10, MARCOL, DCAF8, NDC80, ZFAND2A, ENDOG, DNAAF1,
EIF1AX, S100A6, RPL37, CBLN3, REV1, ZIK1, TRAPPC12, PUS7, MMADHC, TMEM63C, LAMP1, MAPK12, CCDC97, MRRF, PRADC1, EXPH5, THAP3, FLCN, PHKB, CALM1, LSM7, POLR3C, MROH6, ZDHHC16, CCDC198,
P3H1, ANKRD12, IFNGR1, GADD45A, FLOT2, UBE2D1, PPM1F, XYLT1, QARS1, RAD1, RIMBP2, AK9, TNFRSF19, MINDY2, MNMIP1, CACYBP, SPRY2, ZNF655, RAVER1, KIF3B, DDX25, SURF4, PLXNC1, KRT222, PSME1,
ISY1, SEMA3A, TLCD3B, UBE2E1, VPS4B, ABTB3, GRINA, SUSD5, ATP13A4, CEMP1, SRPRA, SCG2, NFIX, SHKBP1, SMAD7, CTSZ, PXK, NDUFS4, ATRN, RIT1, CCDC91, TAF15, SEMA4C, GATA6, CASKIN2,
VARS1, LATS1, GPC1, HERC6, HMGN4, SLC29A3, SNX17, DYNC1LI1, KRTAP22-1, FCHSD1, DNAH6, ADORA2B, UBXN2A, EIF3D, MYO5B, NKAPD1, AKAP11, WDR37, COX16, STIMATE-MUSTN1, MRPL2, NDUFB7, CCDC137, TMEM8B, TRIM45,
KRT6C, CABIN1, STMN3, BCO2, SELENOO, RBM24, MRPS23, HACD3, RLIM, CCDC51, FBXW7, RND2, PITPNM2, LRRIQ3, RAB6A, TMEM39B, PHKG1, ARL4C, SALL1, ATG9A, CNBP, MCPH1, MS4A6E, IRF7, SMG6,
LIN52, SLAMF7, SKI, RRP1B, SCN4A, SUPT3H, SLC5A3, PRR34, DDX17, BCKDHB, UBIAD1, DDX20, SLC25A25, EFCAB14, MIDN, MLLT3, NFE2, WIPF2, BTG2, BNC2, FAM186A, SLC30A6, PIGT, RNF139, ZNF550,
AMER1, DEFB121, FMN2, DDX51, CREB3L2, TYW1B, ZFP91, PQBP1, ZNF620, SRGAP1, ORC1, GOSR1, GRK5, IPO5, DOT1L, CARMIL3, ANXA7, ABCA9, LGALS1, NPFFR1, MAPKAP1, PNPLA8, TRGJP2, RFX1, MRPL16,
PAK2, EML3, HKDC1, YTHDC1, PES1, TXNDC12, STX1A, CTHRC1, COA4, IFI44L, ANKRD31, TIMM17A, SIX4, GPR171, FGF9, TMEM123, ZDHHC3, ALG13, SLC45A2, ADGRD1, ZNF219, DAGLA, SLC4A7, CALR3, H2BC3,
BLVRA, ZNF45, PRPSAP1, PSMB8, ANKRD29, SKP2, PMPCB, HESX1, NDUFA1, IFNA6, OLA1, ZNF84, ACTN1, SRD5A3, MTMR12, PGBD5, PSRC1, CKMT1A, FOXA2, DCBLD1, ZNF514, DYNLT1, SDCCAG8, SMIM18, ATP2A2,
DORIP1, ARHGAP15, CHID1, TPP2, UBE2M, ZNF250, RACK1, ANKH, NTNG1, PPFIA1, CERK, ZNF554, ODR4, HNRNPUL2, MTMR6, MYO10, ACTMAP, ZAP70, CTDSP2, PYGM, SLC15A1, CDKN1A, SSR3, TMEM131L, DPF3,
TRBV23-1, SLC22A5, PCSK7, REEP5, ZNF410, CATSPERG, RAD51B, SERF2, MED25, IGLV5-37, EVC, PDE6G, HEMK2, KLHL32, SRARP, PLAUR, TBCK, PPP4R2, LRRC42, TMLHE, H2AC12, SND1, LANCL2, KIF23, CEP15,
SSBP2, PCDHGB4, NIPAL4, MEF2A, COP1, PSD, IFT20, C1GALT1, SLC25A20, CMYA5, ANKRD13C-DT, EHMT1, FGF7, RFX7, RAI1, PIGB, SERPINE2, KIAA1191, ADCY3, NMT1, ZNF598, DHCR24, VIRMA, GNG4, SAP30L,
MYO16, USP36, TAF13, JRK, C11orf24, PIAS1, OPN4, SAMD15, EPB42, SLC39A10, SLC2A14, WDR11, RHBDL2, ADGRL4, FAM204A, SRGAP2B, YBEY, PYGO2, KAT8, GEMIN4, PSMD5, ZNF565, SIK2, DCAF11, ZMYM3,
TMEM135, TUBB3, FOXO1, CSMD2, GRM1, CHMP4B, C1orf216, COL4A4, TTLL7, FLT3LG, CFAP57, SYCE2, SIGLEC11, PIAS4, XPO5, TGFB3, CCDC126, HSP90B1, RIC8B, BAG1, RSPO2, KLF10, PHF3, R3HDM2, ECPAS,
WDR83, REEP2, EPB41L4B, PPP1R1C, SLC2A2, MARVELD2, HNRNPA3, MAPK9, FNBP4, RPS5, FGF5, ACADL, ZNF692, MYO1A, FKBP1A, BCLAF1, FAM186B, PDS5A, MARCHF10, TNRC6C, ZNF696, QPCTL, NDUFA9, ALOXE3, CTF1,
CHCHD3, ESPL1, FABP4, RBM12B, SLC25A30, NABP1, HNMT, DIPK2A, CDC42EP1, JUP, RAD51AP2, PIP5KL1, VAMP3, FAR2, SLC66A3, AQP3, CHUK, LIMK2, MSTO1, A2ML1, GALNT10, OPN1SW, SYTL3, BTF3, ERCC2,
GVQW3, TSR1, CERT1, PGAM1, SLC38A3, RALBP1, VSTM5, GTF2I, SHLD1, HUWE1, DNAJC16, DYNLRB2, APLF, CCDC125, ESCO2, PDSS1, ARHGEF4, LRRC71, RAMP1, PPP3CC, MAP3K13, GPR160, DHCR7, MTG2, PTCH1,
ORC3, TRMT1, RRN3, ANKRD10, MEF2C, EIF4G3, TRIO, MID1, SLC25A3, POLG, CUTC, MITD1, OCLN, ACOT7, ZNHIT6, PDAP1, ABHD14A, CFAP97, CNTF, ASNS, C1orf210, PPIP5K2, ECD, SCN1B, DRD3,
SEC16A, MACF1, HNF1A, ACTR2, AFMID, RMDN1, POP4, RPH3A, CD82, TMEM222, IL13RA1, CCDC192, PYCR3, SDK2, IFI35, ARID1A, PARP10, RFX5, PTPN22, FBXL9P, H1-0, PAPSS2, XRCC4, HMGXB3, KLHL29,
SNORC, RNF114, HSP90AB1, NACC2, NAP1L1, TMEM200A, H2BC5, ZDBF2, INCENP, C2orf69, PRRC1, HMMR, MISP3, NOSIP, FNTB, LRRC4C, FGFRL1, CIP2A, STRBP, SNRNP27, CEP120, NKD1, PC, AMIGO2, FSCN1,
PRDX1, TUT4, SLC8A1, INTS15, ENOSF1, TMEM243, TM9SF2, TNPO3, ZCCHC14, TAGLN3, GDI1, DNAJC8, PKIG, VAC14, THAP6, MTRES1, PTPRM, CDC45, PRXL2A, MEIS1, LETMD1, WSCD1, PTPA, TBX6, MXD1,
CCDC83, EIF3M, WSB2, GINM1, DNAAF2, SMC2, MAGEB2, IL34, NOD1, PKMYT1, GAS2L3, ACACB, VAMP8, RHBDD3, PDE2A, DEK, FKBP9, XIRP2, RPS6KA2, ITSN2, YIPF7, MPP7, HNRNPD, MRPL58, MT-ND6,
CSE1L, SLC66A1LP, ZNF852, ITGB1BP2, FOXRED2, DNAJA3, IGFL4, USE1, GBP5, DAB1, PARP2, PPM1K, ANKRD23, ELOVL6, WRNIP1, METTL16, DDX5, HSBP1, WNK1, USF1, FDFT1, PIDD1, CEP19, IL20RB, AMY2B,
MMAB, PIK3R1, IFI6, TMEM209, CAMK2D, CCL4, USP38, LYPLA1, MAP4K2, SANBR, NR3C1, PLEKHG7, EPM2AIP1, QSER1, TRBV13, ERVK3-1, ZDHHC7, ZFAND5, P3H2, SCEL, ZNF79, SYNE2, THBS4, AOC3, RYBP,
DEF8, SEH1L, EPHB1, CFAP44, TSKU, GABPA, RBM12, TMEM39A, RTRAF, CYB5R4, SLFN12, APELA, BCL2, VPS25, NSMCE4A, IPO13, PITPNC1, COL19A1, ZNRD2, FSTL4, OCLM, FAM174B, CNOT10, SLC25A10, HS3ST3B1,
HSPA4L, CWC25, ALPK2, HEY1, SNX2, ELL3, USP5, CCNB2, GIN1, GPRC5A, TMOD4, MDH1, CYP46A1, TBC1D22A, ADAM17, SLC38A7, BBX, TIGD5, FBXO32, SNRNP35, DNAH11, FAM217A, MED7, SNUPN, SH3PXD2A,
NME2, ADAM15, MSS51, PLA2G6, KPNA1, BRAT1, MYOCOS, ADH5, PNRC2, ZNF140, KLC1, DNASE1L2, IGHV2-26, QRFP, MYT1L, TUBA1A, ZIC2, FNDC8, DTWD2, KMT5A, SS18L2, EPHA3, A1BG, MFAP5, AP5S1,
RNF121, KIF1A, ABCC6, ZNF507, RIBC1, LAMTOR3, TWF2, PHF6, SETX, DCAF5, INTS3, CRB1, ACAD10, TTC39C, GNB3, SDHAF2, PCDHGA10, PDK1, ATAD2, GPC5, IMMP1L, CLSTN3, RRAS, DNAJB7, NUDT19,
MDGA1, GMPPB, KDM5B, CDADC1, CLNS1A, CAMTA1, GLB1L3, MDP1, POU6F1, CGN, KLHDC4, MYEOV, KAT2A, RAB11B, PCBP4, DDOST, SPOPL, DPF2, HNRNPA1L2, CHMP6, ZYX, ONECUT2, MRM2, RAB23, ARL6IP5,
KDELR2, TMEM41B, SLC38A4, ANAPC11, GM2A, DMPK, ZNF438, MYBPC1, NAE1, EEF1AKMT4-ECE2, FBXO33, VEGFB, SHOX2, ZNF616, HDDC2, MGLL, HMGCR, PSMD3, CEP97, TMSB4X, FANCA, NDUFB8, PARP12, BAIAP2L1, C22orf15,
AP3M2, ACADM, NOLC1, SLC39A1, KCTD6, GP6, BMP6, DNAH5, SLC12A2, ZFYVE27, CYB561A3, SPATA1, SAMM50, VSIG1, SNRPD2, WEE1, CILP2, MTERF1, NVL, PPP1R37, RAB6B, DALRD3, CDHR3, NBPF14, RPL10A,
RANBP10, THAP7, KRT5, EZH2, NME4, FBXW11, SALL3, FBF1, ILK, NOSTRIN, SYF2, HTT, FSD1, DNAJB1, TLN1, ENTREP1, FMNL3, SLC12A7, CLPTM1, FAM110A, PPP2R5E, OSGIN1, HS6ST3, LSS, ALYREF,
SCRIB, SLC50A1, ATP5MC3, CSTB, FBXL20, DAG1, DDX56, RNF207, MBD1, BIVM, FBXW12, SIDT2, LAMP5, RNF149, ALKBH3, NFE2L1, ENOPH1, VEZT, TGFBI, GLIPR1, BMAL1, HOXC4, KRTAP9-1, TONSL, RLN1,
MRPL54, DIP2B, ADGRB2, PDK4, PEX13, NRG1, CAPN10, AVL9, EXO1, SNRPC, TEFM, OR6C1, CEP250, C1QL4, ADAM9, HOXD9, GALNT6, IKZF2, DNTTIP1, ACTR6, COQ7, PLEKHA2, ZNF274, H2BC12, FAM8A1,
CTSE, RPL30, CAPN11, PCDHGA8, TRAF4, TMCC2, C1QTNF3, ZBTB5, NFE2L2, PREPL, ST8SIA1, TBL3, TFRC, FAM117A, TBL1X, ANKRD52, POLDIP2, CIMAP3, MTDH, MBIP, TTC23, GLI2, PRR29, PLEKHH1, RBM15,
HYKK, PCDHGA2, UFD1, PDCD11, CCNB1IP1, ATG10, KDELR3, SQSTM1, HEATR6, CRABP2, FAM89B, CGA, GPD1L, C19orf33, CPAP, ZKSCAN2, CBX2, RBCK1, RBM26, HAL, METTL25, KRTDAP, COA1, LRCH3, MRPL39,
PLEKHA3, POTEJ, ATP8B2, ZCCHC8, EFCAB11, ETFBKMT, NUP93, UBE3B, PRPSAP2, AKAP19, CHRAC1, EIF2AK1, SPATA31J1, SPTLC2, SSBP4, EMP3, PDCD6, GOLPH3, RBM19, ZNF580, DCTD, SLC25A13, R3HCC1L, AKT1S1, TRPC1,
PLEKHA8, HOMER1, CCNC, RHOD, MORC1, TMED5, ZXDC, RBM15B, ROR1, SPTAN1, POLR2L, ASB16, SLC20A1, OR2L8, RHOG, NMRAL1, NGDN, CARD14, SHROOM1, CARD10, FILIP1, SYT5, NCAPG, RBM25, SOCS6,
RASAL2, CCNF, NDRG3, GPAM, NEGR1, S100A3, THAP2, TRIM65, H2AC20, UBQLN1, PHLDA1, ERN1, COPS3, TGOLN2, CUL3, OR2T4, HERPUD2, TBC1D14, FGF8, HAUS1, PDE5A, APEX1, PLEKHA5, ITGBL1, MLYCD,
KYAT1, TRAV22, TRIM17, MRLN, INTS7, PLAGL2, SNAP29, KRTAP4-11, SLC1A1, PRMT6, TMEM192, ABHD5, LAMTOR5, RALGAPB, KAZALD1, MEST, FAM13B, SMURF1, RNF225, HK2, NT5DC3, GPR158, GTF3C3, NFYA, PPP3R1,
MAP3K20, CRBN, EIF2S1, LYAR, UXT, ZNF675, PPM1M, MRPL46, FBXO7, RCOR1, RAD51AP1, ERMP1, PTX3, GPER1, AGO2, NECTIN4, PTPMT1, TRIM16L, BNIPL, SAMD11, ARPC3, E2F3, CLEC3A, PSMA7, F2,
NDUFB5, ELMO3, DAP, PHETA1, CRNKL1, PCK1, ATOSB, TMEM234, HARS1, CCDC136, SYNE1, JRKL, NCAM1, NIT2, PRR16, MYCT1, AIM2, ADAM29, ATXN7, PJA1, FGF12, TAGLN2, ARL4A, DNAJC2, FAM219A,
RPL38, ITGB8, SMG8, GSDMB, EYA1, MOBP, L3MBTL4, SELENOS, ZNF709, PFN1, ATP5MJ, ATP13A3, CEP70, AFAP1, CARHSP1, TCIM, ZNF112, PTK7, POLD4, MARCHF4, IBA57, C4orf36, ARMC8, FAM161A, EFCAB13,
IFRD1, FBXO34, SINHCAF, PRORP, CEBPE, COX6C, STK31, DGKQ, NCAPD3, SLC16A7, TLN2, TRIM7, DPYS, TAFA2, KHDRBS1, GPR108, LRRC3, FBXW10B, TRAPPC4, WNT16, FIZ1, CASTOR1, SMAD9, PCMTD2, UCKL1,
ID2, RBM7, ANKRD40, UMAD1, CYB5R2, SESN2, ENOX2, EVI5L, HMG20B, POLR2J3, GPSM2, NT5DC1, SMAGP, PROZ, PCBD2, SFMBT2, LMOD2, AGBL2, BET1L, AK2, JMJD4, TMCO1, FAF2, DDHD1, LAMTOR2,
ASZ1, PRKACB, TEP1, TRMT61B, N4BP2L1, STARD9, SLC31A2, DEFB128, UNC13A, SOX18, MAZ, NXF1, CTR9, FAS, PGAM2, SHMT2, RHOT1, NCK1, ARMH4, ZFTA, CUL4A, CCDC124, VMA22, RER1, MMP14,
NDUFA12, CNOT4, ADORA2A, NRG2, ARHGAP42, PER2, TLCD4, ZBED6, CARNMT1, PLPP2, MYOCD, RICTOR, BTD, DRC10, PLAU, MGP, SPMIP8, SFSWAP, NUDT12, BRCC3, HNRNPLL, TPGS1, FTH1, BATF3, DDX39B,
GPR173, DTD2, RPL24, HENMT1, STARD13, JMY, ZBTB21, DIAPH3, CIB1, HSPA4, PCNX3, ARHGDIB, ZNF420, KIAA0825, AP4E1, SNAPC1, ABL2, HSD17B4, PIERCE2, SPAG4, PSME3, HCFC1, REXO1, GSDMC, CCN5,
UIMC1, TNFSF10, RNF11, RANGAP1, GMPPA, MDH1B, ALOX12B, CAPZB, CHCHD1, COMT, ZRANB1, TRAJ20, DUSP5, AKAP10, SSH1, GNS, DTYMK, INTS10, INSIG2, CMTM4, MTRR, CBFB, ATXN7L3, UQCC4, RAD51C,
NARS2, PELO, CKAP4, SACS, ATP5F1B, RAD51, MTX3, MKNK1, SDCBP2, AGER, LSP1, CNN3, EIF3J, NDRG1, SHBG, EP400, SRSF2, ARL6IP6, MNAT1, PPM1N, KALRN, MAP2K6, YOD1, ATF7, FAM25G,
CYBA, ATF1, FAM171A1, ANKRD36C, RASGRP3, RNASEL, CDH17, SPRED1, SYT7, SERINC5, HMGB2, PAIP2, SPECC1, IL9, HMGN3, SNX21, OTOA, NUB1, RPL13, PYGB, ERBIN, KIF11, FAM111A, GIMAP6, HERC1,
CTXN1, SLX9, CCN3, RBAK-RBAKDN, SUMO2, BRCA2, TCP11, SIRAL2, TOX4, ZNF155, DTX4, ERO1A, SAXO2, CDCA5, MED26, PSMB5, SETDB1, RFC5, KLHDC2, HOXB7, RPL12, SULT6B1, OGT, RNF185, ADAM12,
MMP9, RGP1, TECPR2, OR11H4, CLIP1, RRM2B, PPP6R2, ARF5, COPE, SPON2, ST8SIA6, WBP2, NOP14, HNRNPC, RBM45, FASTKD1, E2F4, CCT7, RNF34, TXNDC15, APTX, TAS1R3, NUDT11, ASB9, DTWD1,
CTSK, TAPBPL, C18orf21, SLC4A8, ZCCHC24, FZD1, TDRD9, KRTAP4-6, PRKRIP1, TAMM41, ITPKA, ZFHX4, TLCD1, COX18, PNCK, RPGRIP1L, EIF5, CLPB, CPE, RFLNA, BAX, PSMC4, UBAP1, GLT8D2, SLC35A4,
ACKR2, PAAF1, FAM76A, TTC23L, SLC12A5, TP53BP2, TARS1, ROPN1L, MPDU1, DMXL1, CPSF7, ZNF205, BBS10, PHAF1, ZNF843, BLTP3B, LARP4, CLHC1, CDK2AP1, OR51G2, CLIP3, HEG1, IGSF11, ZNF419, PSMA1,
WDR1, COMMD3-BMI1, SRPRB, TMUB2, ZNF707, ATF7IP2, VAMP5, ERMARD, CDC73, ST8SIA5, HMG20A, SIRT1, ST18, SELENOT, SPIDR, IFITM3, RRS1, OSGEP, DRC4, AGMAT, PRKDC, CD46, FLT1, MGAT3, STRN,
REEP3, TRPM4, USP46, TMEM170B, MYH7B, ATP9A, RPS18, BOLA3, MCEE, TMPO, H2AC11, TMEM41A, TIGD2, RTL10, RSL24D1, TLR10, RANBP17, RPLP0, LTBP3, TRIM15, CAND1, UTP23, PLEKHF1, AMIGO3, ARHGAP31,
RIOK1, TCTN1, ATN1, MAP2K7, MPZL1, APBA3, VPS52, TMEM184B, TRPC4, PARP14, LRRC69, UFSP2, PGM3, CMTR2, TSTD3P, RAB1B, LAMB3, GINS1, PRPS1L1, CCT3, SCRG1, CNOT8, CNN2, IPMK, ASPM,
DZIP3, KBTBD8, BPHL, TNNT2, RAD52, TRIM4, KAT14, SLC25A44, TRAF6, GSTA4, CFHR2, RPRD1B, MATCAP2, SCG5, ANKRD18B, MTRF1, TCAF1, AK5, LAGE3, XKR9, TCP11L2, OPTN, CCDC144A, CCDC66, FABP5,
UPK3BL1, CYP2J2, SRP19, NAGS, DCUN1D4, GRXCR2, PDE4C, PFDN5, TBCD, PANK2, RAD50, CCR7, CLK1, RHBDF1, SFT2D3, NBR1, PRRT4, RFX3, RPS7, LRRN4, RSPH4A, LARP1, HSDL1, DZIP1, PHEX,
EGFR, WBP2NL, LNPEP, SAMD13, MTMR10, CLN3, NAXE, PRRC2C, SNRPA, DRC8, DEMA1, TRAPPC1, FIP1L1, TENT4A, UBE2C, LYNX1, SMAD3, CTNNA1, TBC1D28, SLC35H1, PHACTR4, FAM53B, IGLV5-45, PNMA1, KCTD16,
COG4, PABIR2, MAFB, ATF4, IGF1R, RUMY1, GID4, EPS15, APOC2, SATB1, PLK2, USP22, CFAP298-TCP10L, OAS1, CCDC142, ARRDC1, RAB1A, P4HA2, IST1, RPS6KA5, ADCK2, CCDC90B, HIBCH, TGFB1I1, B4GAT1,
ZFP2, ZNF184, SUGCT, TUBGCP6, ELK4, GRXCR1, USP4, RAE1, KCTD21, LRP6, CDC25B, PHOSPHO2, PODNL1, RIOK3, MZT2B, EP400P1, MT-ND1, RAB26, MIA2, SPOCD1, RPN2, UFSP1, STIP1, CTH, ZNF773,
LMF2, SPMIP7, ZNF34, RNFT2, METTL25B, CNBD1, PCDHB16, SDHC, BCL2L13, CFAP46, CINP, CHP1, EIF3H, GALNT11, EPB41, SEMA4B, FGD2, LARS1, STYX, MAU2, CRACR2A, CFAP300, ITPRIP, ZNF713, HSPBAP1,
MYL9, TOR1A, CHSY3, SNX11, SASS6, CYP2F1, RMND5A, TXNL1, ARHGEF39, CYB5R5, RBM27, TRIM58, VCF1, KNDC1, FHL1, IL11, SP140, MGAT1, DHRS1, BCL2L11, BFSP2, ATG9B, CETN3, MUC20, PTPRR
